touch receptor cell morphology variant
Caenorhabditis elegans, WormBase phenotype annotations

Animals exhibit variations in the structure or composition of any neuron within the class of sensory neurons responsible for relaying mechanical stimuli to the animal compared to control.

Identifier: WBPhenotype:0001676
Parent terms: is a neuron morphology variant

Genes whose perturbation gives this phenotype (12):
- daf-16 (Forkhead box protein O): (allele) WBPaper00038449
- daf-2 (Insulin-like receptor subunit beta;Protein kinase domain-containing protein;receptor protein-tyrosine kinase): (allele) WBPaper00038449
- hsf-1 (Heat shock transcription factor hsf-1): (allele) WBPaper00038449
- mec-1 (BPTI/Kunitz inhibitor domain-containing protein;CRE-MEC-1 protein;Papilin): (allele) WBPaper00038449
- mec-12 (Detyrosinated tubulin alpha-3 chain): (allele) WBPaper00001125; (allele) WBPaper00046013
- mec-15 (F-box/WD repeat-containing protein mec-15): (allele) WBPaper00035070
- mec-3 (Mechanosensory protein 3): (allele) WB:WBVar00143928
- mec-4 (Degenerin mec-4): (allele) WBPaper00064228
- mec-7 (Tubulin beta-1 chain): (allele) WB:WBVar00143933
- R13H8.3 (ncRNA): (allele) WBPaper00038449
- R13H8.5 (ncRNA): (allele) WBPaper00038449
- R13H8.6: (allele) WBPaper00038449
